Organism: Candida albicans SC5314
Source: Gene Ontology annotations
Aspect: biological process
Evidence codes: IBA biological aspect of ancestor; IEA electronic annotation; IGI genetic interaction; ISO sequence orthology; ISS sequence or structural similarity; NAS non-traceable author statement

Genes annotated directly (7):
- TIF: acts upstream of or within, ISS PMID:8971628
- CAALFM_C504290CA (uncharacterized protein): acts upstream of or within, IEA | involved in, IBA
- EIF4E: acts upstream of or within, IGI with SGD:S000005499 PMID:20491942; IEA | involved in, IBA
- FUN12: acts upstream of or within, IGI with SGD:S000000033 PMID:18414002; ISO PMID:18414002 | involved in, IBA
- TIF11 (Tif11p): acts upstream of or within, IEA | involved in, IBA
- GCD6: acts upstream of or within, ISS PMID:9161422
- HCR1: acts upstream of or within, NAS PMID:15470236

Genes annotated directly: acts upstream of or within, IEA (8):
IFM1, TIF5, CAALFM_C109350WA, GCD2, CAALFM_C400770CA, SUI1, SUI3, CAALFM_C101900CA

Genes annotated directly: involved in, IBA (12):
CAALFM_C102430CA, RLI1, TIF4631, SUI2, CAALFM_C307420WA, GCD7, NIP1, PRT1, GCN3, TIF35, SIS1, CAALFM_C502660CA

Further genes annotated to more specific terms (11):
- RPG1A
- TIF3 (Tif3p)
- TIF33
- GCD1
- DED1 (DEAD-box ATP-dependent RNA helicase)
- GCD11
- TIF34
- MRP21
- CAALFM_C204790CA (mitochondrial 37S ribosomal protein bS1m)
- CAALFM_C406170CA (translation machinery-associated protein 20)
- ARC1 (Arc1p)

GO term: translational initiation
The process preceding formation of the peptide bond between the first two amino acids of a protein. This includes the formation of a complex of the ribosome, mRNA or circRNA, and an initiation complex that contains the first aminoacyl-tRNA.
Identifier: GO:0006413
Synonyms: translation initiation
Parent terms: is a metabolic process; part of translation
Child terms with annotated genes: cytoplasmic translational initiation (19); mitochondrial translational initiation (3)
